Cell type: CD4+ T cell, Bone marrow, Early T-cell progenitor acute lymphoblastic leukemia
Species: Homo sapiens
Database: CellMarker 2.0
Cell Ontology: CL:0000624
Papers: Single-cell RNA-seq reveals developmental plasticity with coexisting oncogenic states and immune evasion programs in ETP-ALL. Blood 2020 (PMID 33227818)
Tissue: Bone marrow
Condition: Early T-cell progenitor acute lymphoblastic leukemia

Marker genes (4):
- CCR7 (C-C motif chemokine receptor 7): experiment (PMID 33227818)
- CD4 (CD4 molecule): experiment (PMID 33227818)
- EEIG1 (estrogen-induced osteoclastogenesis regulator 1): experiment (PMID 33227818)
- IL7R (interleukin 7 receptor): experiment (PMID 33227818)
